long-chain fatty acid catabolic process
Homo sapiens, Harmonizome dataset GO Biological Process Annotations

The chemical reactions and pathways resulting in the breakdown of long-chain fatty acids, a fatty acid with a chain length between C13 and C22. (Gene Ontology, GO_0042758)

Link: http://amigo.geneontology.org/amigo/term/GO:0042758
Set type: biological process
Association: gene-biological process associations from curated gene annotations
Measurement: association by literature curation

Genes (7):
- CYP4F12 (cytochrome P450 family 4 subfamily F member 12)
- LIPE (lipase E, hormone sensitive type)
- CYP4F3 (cytochrome P450 family 4 subfamily F member 3)
- CYP4F2 (cytochrome P450 family 4 subfamily F member 2)
- ACADL (acyl-CoA dehydrogenase long chain)
- ABCD1 (ATP binding cassette subfamily D member 1)
- CYP4A11 (cytochrome P450 family 4 subfamily A member 11)
